# dinucleotide repeat insertion binding (GO:0032181)

Organism: Homo sapiens
Source: miEAA, GO Annotations indirect mature

microRNAs (68):
- hsa-miR-4659b-3p
- hsa-miR-6872-3p
- hsa-miR-1234-3p
- hsa-miR-101-3p
- hsa-miR-106b-5p
- hsa-miR-939-3p
- hsa-miR-324-3p
- hsa-miR-302e
- hsa-miR-3159
- hsa-miR-3182
- hsa-miR-520a-3p
- hsa-miR-302a-3p
- hsa-miR-520b-3p
- hsa-miR-1246
- hsa-miR-302d-3p
- hsa-miR-4735-5p
- hsa-miR-3120-5p
- hsa-miR-526b-3p
- hsa-miR-498-5p
- hsa-miR-520d-3p
- hsa-miR-302c-3p
- hsa-miR-6787-3p
- hsa-miR-520h
- hsa-miR-1-3p
- hsa-miR-372-3p
- hsa-miR-106a-5p
- hsa-miR-16-5p
- hsa-miR-1343-3p
- hsa-miR-186-3p
- hsa-miR-3686
- hsa-miR-302b-3p
- hsa-miR-520g-3p
- hsa-miR-20a-5p
- hsa-miR-590-3p
- hsa-miR-7107-5p
- hsa-miR-1224-3p
- hsa-miR-155-5p
- hsa-miR-17-5p
- hsa-miR-93-5p
- hsa-miR-6852-5p
- hsa-miR-4635
- hsa-miR-4775
- hsa-miR-4743-3p
- hsa-miR-21-5p
- hsa-miR-326
- hsa-miR-7-5p
- hsa-miR-4659a-3p
- hsa-miR-145-5p
- hsa-miR-216b-3p
- hsa-miR-345-5p
- hsa-miR-92b-3p
- hsa-miR-6742-3p
- hsa-miR-520e-3p
- hsa-miR-519d-3p
- hsa-miR-183-5p
- hsa-miR-6783-3p
- hsa-miR-373-3p
- hsa-miR-15a-5p
- hsa-miR-23a-5p
- hsa-miR-4742-3p
- hsa-miR-520c-3p
- hsa-miR-23b-5p
- hsa-miR-3163
- hsa-miR-1913
- hsa-miR-20b-5p
- hsa-miR-6888-3p
- hsa-miR-18a-3p
- hsa-miR-150-5p
